Organism: Homo sapiens
Source: Human Phenotype Ontology gene annotations

Genes with this phenotype in their diseases (125):
- AARS1 (alanyl-tRNA synthetase 1): trichothiodystrophy 8, nonphotosensitive (OMIM:619691, 1/2)
- ACER3 (alkaline ceramidase 3): alkaline ceramidase 3 deficiency (OMIM:617762, 2/2)
- ACTB (actin beta): Baraitser-Winter cerebrofrontofacial syndrome (ORPHA:2995, frequent)
- ACTG1 (actin gamma 1): Baraitser-Winter cerebrofrontofacial syndrome (ORPHA:2995, frequent)
- ADAT3 (adenosine deaminase tRNA specific 3): Intellectual disability-strabismus syndrome (ORPHA:363528, occasional)
- AP1S2 (adaptor related protein complex 1 subunit sigma 2): syndromic X-linked intellectual disability 5 (OMIM:304340)
- AP4S1 (adaptor related protein complex 4 subunit sigma 1): hereditary spastic paraplegia 52 (OMIM:614067)
- APC2 (APC regulator of Wnt signaling pathway 2): intellectual developmental disorder, autosomal recessive 74 (OMIM:617169, 2/2)
- ASH1L (ASH1 like histone lysine methyltransferase): intellectual developmental disorder, autosomal dominant 52 (OMIM:617796, 1/1)
- ASPH (aspartate beta-hydroxylase): facial dysmorphism-lens dislocation-anterior segment abnormalities-spontaneous filtering blebs syndrome (OMIM:601552, 23/23)
- ATR (ATR checkpoint kinase): Seckel syndrome 1 (OMIM:210600)
- BCL11B (BCL11 transcription factor B): intellectual developmental disorder with speech delay, dysmorphic facies, and t-cell abnormalities (OMIM:618092, 9/12)
- BLM (BLM RecQ like helicase): Bloom syndrome (OMIM:210900)
- BPTF (bromodomain PHD finger transcription factor): neurodevelopmental disorder with dysmorphic facies and distal limb anomalies (OMIM:617755, 7/10)
- CDK19 (cyclin dependent kinase 19): developmental and epileptic encephalopathy, 87 (OMIM:618916, 3/3)
- CDK5RAP2 (CDK5 regulatory subunit associated protein 2): microcephaly 3, primary, autosomal recessive (OMIM:604804, 1/1)
- CENPE (centromere protein E): microcephaly 13, primary, autosomal recessive (OMIM:616051, 1/2)
- CENPT (centromere protein T): short stature and microcephaly with genital anomalies (OMIM:618702, 1/2)
- CEP120 (centrosomal protein 120): short-rib thoracic dysplasia 13 with or without polydactyly (OMIM:616300)
- CHD3 (chromodomain helicase DNA binding protein 3): Snijders Blok-Campeau syndrome (OMIM:618205)
- CLTCL1 (clathrin heavy chain like 1): Congenital insensitivity to pain with severe intellectual disability (ORPHA:453510, occasional)
- COG3 (component of oligomeric golgi complex 3): congenital disorder of glycosylation, type IIbb (OMIM:620546, 1/4)
- COG5 (component of oligomeric golgi complex 5): COG5-CDG (ORPHA:263487, frequent)
- CREBBP (CREB binding lysine acetyltransferase): Rubinstein-Taybi syndrome due to CREBBP mutations (OMIM:180849, 1/5)
- CTSK (cathepsin K): pycnodysostosis (OMIM:265800); Pycnodysostosis (ORPHA:763, frequent)
- CUL4B (cullin 4B): X-linked intellectual disability, Cabezas type (ORPHA:85293, very frequent)
- DCAF17 (DDB1 and CUL4 associated factor 17): Woodhouse-Sakati syndrome (ORPHA:3464, occasional)
- DENND5A (DENN domain containing 5A): developmental and epileptic encephalopathy, 49 (OMIM:617281, 3/3)
- DYNC1I2 (dynein cytoplasmic 1 intermediate chain 2): neurodevelopmental disorder with microcephaly and structural brain anomalies (OMIM:618492)
- EBF3 (EBF transcription factor 3): Distal deletion 10q syndrome (ORPHA:96148, occasional)
- EIF4A3 (eukaryotic translation initiation factor 4A3): Richieri Costa-Pereira syndrome (OMIM:268305)
- EMG1 (EMG1 N1-specific pseudouridine methyltransferase): Bowen-Conradi syndrome (ORPHA:1270, very frequent); Bowen-Conradi syndrome (OMIM:211180)
- EP300 (EP300 lysine acetyltransferase): Rubinstein-Taybi syndrome due to CREBBP mutations (OMIM:180849, 1/5); Rubinstein-Taybi syndrome due to EP300 haploinsufficiency (OMIM:613684, 10/13)
- ERCC2 (ERCC excision repair 2, TFIIH core complex helicase subunit): cerebrooculofacioskeletal syndrome 2 (OMIM:610756, 1/1)
- ERCC6 (ERCC excision repair 6, chromatin remodeling factor): cerebrooculofacioskeletal syndrome 1 (OMIM:214150, 2/3)
- ERCC8 (ERCC excision repair 8, CSA ubiquitin ligase complex subunit): Cockayne syndrome type 1 (OMIM:216400, 10/10)
- EXOSC5 (exosome component 5): cerebellar ataxia, brain abnormalities, and cardiac conduction defects (OMIM:619576, 1/2)
- EXTL3 (exostosin like glycosyltransferase 3): immunoskeletal dysplasia with neurodevelopmental abnormalities (OMIM:617425, 1/7)
- FBXL3 (F-box and leucine rich repeat protein 3): intellectual disability, short stature, facial anomalies, and joint dislocations (OMIM:606220, 8/8)
- FBXO11 (F-box protein 11): intellectual developmental disorder with dysmorphic facies and behavioral abnormalities (OMIM:618089, 1/20)
- FEM1B (fem-1 homolog B): neurodevelopmental disorder with behavioral, ear, and skeletal abnormalities (OMIM:621263, 1/1)
- FGF3 (fibroblast growth factor 3): Deafness with labyrinthine aplasia, microtia, and microdontia (ORPHA:90024, occasional); deafness with labyrinthine aplasia, microtia, and microdontia (OMIM:610706, 2/4)
- FHL1 (four and a half LIM domains 1): Uruguay faciocardiomusculoskeletal syndrome (OMIM:300280)
- FILIP1 (filamin A interacting protein 1): neuromuscular disorder, congenital, with dysmorphic facies (OMIM:620775, 1/5)
- FOXP2 (forkhead box P2): 7q31 microdeletion syndrome (ORPHA:251061, occasional)
- GINS3 (GINS complex subunit 3): Meier-Gorlin syndrome 9 (OMIM:621512, 5/6)
- GJA5 (gap junction protein alpha 5): chromosome 1q21.1 deletion syndrome (OMIM:612474, 1/21)
- GJA8 (gap junction protein alpha 8): chromosome 1q21.1 deletion syndrome (OMIM:612474, 1/21)
- GMPPA (GDP-mannose pyrophosphorylase A): alacrima, achalasia, and impaired intellectual development syndrome (OMIM:615510, 2/2)
- GNB2 (G protein subunit beta 2): neurodevelopmental disorder with hypotonia and dysmorphic facies (OMIM:619503, 1/12)
- GPC4 (glypican 4): Keipert syndrome (OMIM:301026)
- H4C5 (H4 clustered histone 5): Tessadori-Van Haaften neurodevelopmental syndrome 3 (OMIM:619950, 2/17)
- HIVEP2 (HIVEP zinc finger 2): intellectual developmental disorder, autosomal dominant 43 (OMIM:616977, 1/1)
- HNRNPC (heterogeneous nuclear ribonucleoprotein C): intellectual developmental disorder, autosomal dominant 74 (OMIM:620688, 1/13)
- HYMAI (hydatidiform mole associated and imprinted): Paternal uniparental disomy of chromosome 6 syndrome (ORPHA:96191, very frequent)
- INPP4A (inositol polyphosphate-4-phosphatase type I A): neurodevelopmental disorder with growth impairment, quadriparesis, and poor or absent speech (OMIM:621354, 1/1)
- INTU (inturned planar cell polarity protein): orofaciodigital syndrome 17 (OMIM:617926, 1/1)
- ITGA3 (integrin subunit alpha 3): epidermolysis bullosa, junctional 7, with interstitial lung disease and nephrotic syndrome (OMIM:614748)
- ITPR1 (inositol 1,4,5-trisphosphate receptor type 1): spinocerebellar ataxia type 29 (OMIM:117360, 2/2)
- KAT6B (lysine acetyltransferase 6B): genitopatellar syndrome (OMIM:606170); Genitopatellar syndrome (ORPHA:85201, very frequent); Blepharophimosis-intellectual disability syndrome, SBBYS type (ORPHA:3047, very frequent)
- LIG4 (DNA ligase 4): DNA ligase IV deficiency (OMIM:606593, 1/1)
- LMBR1 (limb development membrane protein 1): Laurin-Sandrow syndrome (ORPHA:2378, frequent)
- MAN1B1 (mannosidase alpha class 1B member 1): MAN1B1-CDG (ORPHA:397941, occasional); Rafiq syndrome (OMIM:614202, 3/9)
- MARK2 (microtubule affinity regulating kinase 2): autosomal dominant intellectual developmental disorder 76 (OMIM:621285, 1/10)
- MAU2 (MAU2 sister chromatid cohesion factor): Cornelia de Lange syndrome 7 (OMIM:621570, 1/1)
- MBD5 (methyl-CpG binding domain protein 5): intellectual developmental disorder, autosomal dominant 1 (OMIM:156200)
- MED12 (mediator complex subunit 12): FG syndrome type 1 (ORPHA:93932, frequent); FG syndrome 1 (OMIM:305450); blepharophimosis - intellectual disability syndrome, MKB type (OMIM:300895); 1 more
- MINPP1 (multiple inositol-polyphosphate phosphatase 1): pontocerebellar hypoplasia, type 16 (OMIM:619527, 2/8)
- NAV3 (neuron navigator 3): neurodevelopmental disorder with poor or absent speech, dysmorphic facies, and behavioral abnormalities (OMIM:621182, 4/4)
- NBN (nibrin): Nijmegen breakage syndrome (OMIM:251260, 1/1); Nijmegen breakage syndrome (ORPHA:647, very frequent)
- NFIX (nuclear factor I X): 19p13.3 microduplication syndrome (ORPHA:447980, frequent)
- NHS (NHS actin remodeling regulator): Nance-Horan syndrome (OMIM:302350, 1/1); Nance-Horan syndrome (ORPHA:627, very frequent)
- NIN (ninein): Seckel syndrome 7 (OMIM:614851, 2/2); Microcephalic primordial dwarfism, Dauber type (ORPHA:319675, frequent)
- NONO (non-POU domain containing octamer binding): intellectual developmental disorder, X-linked, syndromic 34 (OMIM:300967, 1/1); Macrocephaly-intellectual disability-left ventricular non compaction syndrome (ORPHA:466791, frequent)
- NSUN2 (NOP2/Sun RNA methyltransferase 2): intellectual developmental disorder, autosomal recessive 5 (OMIM:611091)
- OPHN1 (oligophrenin 1): intellectual developmental disorder, X-linked, syndromic, Billuart type (OMIM:300486, 1/5); X-linked intellectual disability-cerebellar hypoplasia syndrome (ORPHA:137831, occasional)
- PCNT (pericentrin): microcephalic osteodysplastic primordial dwarfism type II (OMIM:210720); Microcephalic osteodysplastic primordial dwarfism type II (ORPHA:2637, very frequent)
- PDE4D (phosphodiesterase 4D): PDE4D haploinsufficiency syndrome (ORPHA:439822, occasional)
- PEX19 (peroxisomal biogenesis factor 19): peroxisome biogenesis disorder 12A (Zellweger) (OMIM:614886, 1/1)
- PEX3 (peroxisomal biogenesis factor 3): peroxisome biogenesis disorder 10A (Zellweger) (OMIM:614882)
- PGM2L1 (phosphoglucomutase 2 like 1): neurodevelopmental disorder with hypotonia, dysmorphic facies, and skin abnormalities (OMIM:620191, 1/4)
- PLAAT3 (phospholipase A and acyltransferase 3): lipodystrophy, familial partial, type 9 (OMIM:620683, 2/7)
- PLAGL1 (PLAG1 like zinc finger 1): Paternal uniparental disomy of chromosome 6 syndrome (ORPHA:96191, very frequent)
- PLK4 (polo like kinase 4): microcephaly and chorioretinopathy 2 (OMIM:616171, occasional)
- PMM2 (phosphomannomutase 2): PMM2-CDG (ORPHA:79318, frequent)
- POC1A (POC1 centriolar protein A): short stature-onychodysplasia-facial dysmorphism-hypotrichosis syndrome (OMIM:614813)
- PSMB8 (proteasome 20S subunit beta 8): proteasome-associated autoinflammatory syndrome 1 (OMIM:256040)
- PSMD12 (proteasome 26S subunit, non-ATPase 12): Stankiewicz-Isidor syndrome (OMIM:617516, 1/3)
- PTBP1 (polypyrimidine tract binding protein 1): STAD syndrome (OMIM:621495, 1/26)
- PTPMT1 (protein tyrosine phosphatase mitochondrial 1): neurodevelopmental disorder with ataxia and brain abnormalities (OMIM:621199, 4/6)
- PUM1 (pumilio RNA binding family member 1): neurodevelopmental disorder with motor abnormalities, seizures, and facial dysmorphism (OMIM:620719, 2/5)
- QRICH1 (glutamine rich 1): Ververi-Brady syndrome 1 (OMIM:617982, 3/3)
- RBBP8 (RB binding protein 8, endonuclease): Seckel syndrome 2 (OMIM:606744); Jawad syndrome (OMIM:251255)
- RBSN (rabenosyn, RAB effector): Kariminejad neurodevelopmental syndrome (OMIM:620937, 3/3)
- RLIM (ring finger protein, LIM domain interacting): intellectual disability, X-linked 61 (OMIM:300978)
- RNU4ATAC (RNA, U4atac small nuclear): microcephalic osteodysplastic primordial dwarfism type I (OMIM:210710); Lowry-Wood syndrome (OMIM:226960, 3/3); Microcephalic osteodysplastic primordial dwarfism types I and III (ORPHA:2636, very frequent)
- RUSC2 (RUN and SH3 domain containing 2): intellectual developmental disorder, autosomal recessive 61 (OMIM:617773, 1/3)
- SLC6A1 (solute carrier family 6 member 1): Proximal 3p25.3 microdeletion syndrome (ORPHA:435638, frequent)
- SLC6A11 (solute carrier family 6 member 11): Proximal 3p25.3 microdeletion syndrome (ORPHA:435638, frequent)
- SLF2 (SMC5/6 complex localization factor 2): Atelis syndrome 1 (OMIM:620184, 1/7)
- SMC5 (structural maintenance of chromosomes 5): Atelis syndrome 2 (OMIM:620185, 1/4)
- SMG8 (SMG8 nonsense mediated mRNA decay factor): Alzahrani-Kuwahara syndrome (OMIM:619268, 1/9)
- SNRPN (small nuclear ribonucleoprotein polypeptide N): Prader-Willi syndrome due to translocation (ORPHA:177907, occasional)
- SOX6 (SRY-box transcription factor 6): Tolchin-Le Caignec syndrome (OMIM:618971, 1/19)
- SPART (spartin): Autosomal recessive spastic paraplegia type 20 (ORPHA:101000, occasional)
- SPOP (speckle type BTB/POZ protein): Nabais Sa-de Vries Syndrome, Type 2 (OMIM:618829, 1/5)
- SRCAP (Snf2 related CREBBP activator protein): Floating-Harbor syndrome (OMIM:136140, 13/13)
- STAG2 (STAG2 cohesin complex component): Mullegama-Klein-Martinez syndrome (OMIM:301022)
- STIL (STIL centriolar assembly protein): microcephaly 7, primary, autosomal recessive (OMIM:612703, 3/3)
- STIM1 (stromal interaction molecule 1): Stormorken syndrome (OMIM:185070, 6/6)
- TAF4 (TATA-box binding protein associated factor 4): intellectual developmental disorder, autosomal dominant 73 (OMIM:620450, 1/1)
- TAF6 (TATA-box binding protein associated factor 6): Alazami-Yuan syndrome (OMIM:617126, 4/4)
- TBC1D32 (TBC1 domain family member 32): Alsahan-Harris syndrome (OMIM:621307, 1/7)
- TMEM94 (transmembrane protein 94): intellectual developmental disorder with cardiac defects and dysmorphic facies (OMIM:618316, 2/10)
- TTC5 (tetratricopeptide repeat domain 5): neurodevelopmental disorder with cerebral atrophy and variable facial dysmorphism (OMIM:619244, 1/8)
- TTI2 (TELO2 interacting protein 2): intellectual developmental disorder, autosomal recessive 39 (OMIM:615541); Severe intellectual disability-short stature-behavioral abnormalities-facial dysmorphism syndrome (ORPHA:391307, occasional)
- UFC1 (ubiquitin-fold modifier conjugating enzyme 1): neurodevelopmental disorder with spasticity and poor growth (OMIM:618076, 1/8)
- UGGT1 (UDP-glucose glycoprotein glucosyltransferase 1): Congenital disorder of glycosylation, type IICC (OMIM:621381, 2/2)
- UNC80 (unc-80 subunit of NALCN channel complex): hypotonia, infantile, with psychomotor retardation and characteristic facies 2 (OMIM:616801)
- USP9X (ubiquitin specific peptidase 9 X-linked): X-linked female restricted facial dysmorphism-short stature-choanal atresia-intellectual disability (ORPHA:480880, occasional); intellectual developmental disorder, X-linked 99, syndromic, female-restricted (OMIM:300968)
- WARS1 (tryptophanyl-tRNA synthetase 1): neurodevelopmental disorder with microcephaly and speech delay, with or without brain abnormalities (OMIM:620317, 2/3)
- WDR73 (WD repeat domain 73): Galloway-Mowat syndrome 1 (OMIM:251300)
- WNK3 (WNK lysine deficient protein kinase 3): Prieto syndrome (OMIM:309610)
- ZNF668 (zinc finger protein 668): neurodevelopmental disorder with poor growth, large ears, and dysmorphic facies (OMIM:620194, 3/3)
- ZNF699 (zinc finger protein 699): DEGCAGS syndrome (OMIM:619488, 1/13)

Genes in whose patients this phenotype was looked for and not seen (2):
- RBSN : congenital myelofibrosis with anemia, neutropenia, developmental delay, and ocular abnormalities (OMIM:620939, 0/3)
- ZFX (zinc finger protein X-linked): intellectual developmental disorder, X-linked, syndromic 37 (OMIM:301118, 0/18)

Phenotype: Prominent nose
Distance between subnasale and pronasale more than two standard deviations above the mean, or alternatively, an apparently increased anterior protrusion of the nasal tip.
Identifier: HP:0000448
Synonyms: Big nose; Disproportionately large nose; Increased nasal size; Increased size of nose; Large nose; Pronounced nose
Parent terms: is a Abnormal nasal morphology
